Organism: Homo sapiens
Source: GeneSigDB
Tissue: Sarcoma
Study organism: Human
Platform: affy_U133Plus2
Source paper: PMID 20502458, TableS6b1

Genes (152):
TSPAN12 MYL11 RP11-393B14.1 COQ8A MYBPC1 SELENOW PKIA SEPTIN4 COL25A1 ENO3 RTN2 PWWP3B IP6K3 GPC1 PLXNA2 ITGB1BP2 ACTA1 MYOZ2 SH3BGR IGF2 CASQ2 RYR1 HS6ST2 LRRC39 PKD2L2
LMOD3 KLHL31 TTLL7 ACVR2A FITM1 JAG2 STYXL2 TPM2 IL17B UNC45B DYNC1LI2 SEPTIN11 MYH8 SRPK3 PALM2AKAP2 TNNI1 ATP2A2 CSDC2 PDE4DIP PPFIA4 KLHL41 GATM AC004383.4 SCN3B RBM24
XIRP2 SPARC LDB3 CAP2 MYL6B TPM1 LRRFIP1 JAM3 HSPB2 AC027612.6 MYH3 TNNI2 SRL TTN CAVIN4 ZNF106 NCAM1 NEXN HOMER1 DOK7 ACTN2 DMPK KIF1B DES TRIM72
C1orf105 CHRNA1 ARPP21 TEAD4 STARD13 SYNPO2 PDLIM3 SHD NES PXN PRADC1 MYOM1 ASB5 GAMT CKM NPNT RP11-766F14.2 TNNT2 ACTC1 CACNA1S LRRN1 NEB SNTB1 MCU CFL2
SMPX TRIM55 MYBPH RP11-59J5.1 PDLIM7 TMEM182 FNDC5 SYNPO2L MXRA7 EPDR1 COL8A1 CHRNB1 SGCD ALPK3 COL16A1 ATP2A1 RTN4 PTPN21 MAP4 PDLIM5 TNNC1 COL1A2 PRDX6 ZCCHC24 MID1
RBM20 MYBPC2 RRAGD MYOG HES6 TMCC2 STAC3 HSPB3 RXRG CACNB1 CAV3 TMEM47 PSMD1 QKI TNNT3 MYL4 MYOM3 HRC JPH2 ANK1 CKB MYO18B DCAF5 TNNC2 APOBEC2
SMYD1 MYL1

Signature: Sarcoma_Missiaglia10_212genes
Supplementary Table 6: Probesets whose expression positively correlates with miR-206 level within fusion negative tumors 
